Gene list: GOBP_POSITIVE_REGULATION_OF_MONOATOMIC_ION_TRANSPORT
Species: Mus musculus
Database: MSigDB 2026.2.Mm, GO biological process
Description: positive regulation of monoatomic ion transport
Exact source: GO:0043270

Members (256):
Rgn, Kcna1, Aplnr, Trpa1, P2rx4, Ano6, Adrb1, Nlgn3, Ppp3r1, Ehd3, Fhl1, Ctss, Lrrc38, Grm6, Hbp1, Kif5b, Slc26a6, Plcg1, Bax, Nppa, Casr, Sgk1, Prkg1, Dnm2, Cacna1c,
Xcl1, Fxyd6, Aqp2, Ednra, Pirt, Drd1, Prss8, Adcyap1r1, Gpr39, Atpsckmt, F2r, Scn5a, Homer1, Cxcl9, Atp2b1, Asic2, Creb3, P2rx5, Akap6, Ppp3cc, Ank3, Cacnb3, Cask, P2ry1, Trpv3,
Kcnmb1, Stac3, Ptgdr2, Atp2b2, Lrrc52, G6pdx, Nherf2, P2rx7, Cacng8, Stim2, Kcne3, P2rx1, Scn4b, Fxyd2, Ank2, Heph, Trpc4, Edn1, Fxyd4, Lcn2, S100a1, Ccl5, Ppp3cb, Ccl2, Hcrt,
Vmp1, Serpine1, Slc26a4, Gsto1, Stimate, Jak3, Akap5, Wnk1, Nipsnap2, G6pd2, Cacng2, Cldn16, Wnk3, Ppp3r2, Thy1, Tacr2, Cacng4, Abcc8, Ptafr, Fgf13, Ccl3, Mllt6, Chp1, Lrrc26, Cacng3,
Arrb2, Itpr1, Wnk4, Akt1, Ikbkb, Gpd1l, Htr3a, Orai1, Cxcr4, Kcnn4, Trpc3, Lgals3, Plp1, Ahcyl1, Ffar1, Cacna2d1, Slc6a4, Cxcl12, Lpar3, Strit1, Cxcl1, Clec4b1, Akap7, Kcnc2, Fxyd5,
Casq1, Ccr1l1, Htr3b, Clcn2, Ccr1, Akt2, Arf1, Ifng, Oga, Fgf14, Chrm1, Lrrc55, Kcnq1, Scn3b, Trem2, Isl1, Npsr1, Cracr2a, Ptger2, Myo5a, Coa8, Pdgfrb, Wfs1, Atp2a1, P2ry6,
Cemip, Flna, Fxyd1, Sri, Trpv2, Pdgfb, Gnas, Cacnb2, Scn1b, Kcnn2, Cacna1d, Ager, Asph, P2ry12, Trpc6, Atp7a, Snca, Kcne2, Cnksr3, Kcnh2, Ptger4, Stk39, Snap25, Rapgef3, Capn3,
Atp1b3, Tesc, Cd4, Gper1, Hcn1, Nherf1, Cav1, Bak1, Arc, Dlg1, Akt3, Grin1, Agtr1a, Amigo1, Trpc1, Atp1b2, Tcaf1, Trdn, Ppp3ca, Kcne5, Cacnb4, F2rl3, Gcg, Stac, Crhr2,
Crh, Atp1b1, Ms4a1, Plcg2, Scn2b, Abl1, Bmp4, Lep, Gjc2, Stim1, Stc1, Fxyd7, Cd19, Atp2c2, Tspo, Cxcr3, Lhcgr, Lilra5, Kcnip2, Bdkrb1, Cntn1, Fgf12, Kcnc1, Oprk1, Kcnj11,
Ntsr1, Stac2, Dpp6, Kcne1, Nkx2-5, F2, Nos1, Kcnk3, Kcnj2, Gimap5, Il13, Dspp, Camk2a, Edn3, Ucn, Pdpk1, Adrb2, Fxyd3, Rgs7, Mylk, Actn2, Gimap3, Cxcl10, Slc26a9, Adora1,
Wnk2, Nedd4l, Alox5, Mchr1, Reln, Cx3cl1
